Organism: Homo sapiens
Source: Harmonizome dataset PFOCR Pathway Figure Associations 2024
Set type: pathway
Association: protein-pathway associations extracted from figures in published literature
Measurement: association by literature curation

Genes (10):
MDM2, MDC1, ATM, CDC25C, BRCA1, CDK2, MRE11, RAD50, FANCD2, CDC25A

Gene list: PMC2655678__F1
ATM activation in response to DNA DSBs (Pathway Figure Optical Character Recognition, )
Study: PMC2655678
Link: https://pfocr.wikipathways.org/figures/PMC2655678__F1.html
